microRNA set: isoursodeoxycholate 7-beta-dehydrogenase (NAD+) activity (GO:0106282)
Species: Homo sapiens
Database: miEAA, GO Annotations indirect mature

microRNAs (6):
- hsa-miR-124-3p
- hsa-miR-34a-5p
- hsa-miR-320a-3p
- hsa-miR-877-3p
- hsa-miR-196b-5p
- hsa-miR-92a-3p
